Organism: Rattus norvegicus
Source: Gene Ontology annotations
Aspect: molecular function
Evidence codes: IDA direct assay; IEA electronic annotation; ISO sequence orthology

Genes annotated directly (1):
- Hsd17b14 (hydroxysteroid (17-beta) dehydrogenase 14): enables, IDA PMID:38944119; IEA; ISO

GO term: D-threo-aldose 1-dehydrogenase activity
Catalysis of the reaction: a D-threo-aldose + NAD+ = a D-threo-aldono-1,5-lactone + NADH.
Identifier: GO:0047834
Parent terms: is a oxidoreductase activity, acting on the CH-OH group of donors, NAD or NADP as acceptor
